nuclear inclusion body
Gallus gallus, Gene Ontology annotations

An intranuclear focus at which aggregated proteins have been sequestered.

Identifier: GO:0042405
Parent terms: is a inclusion body; part of nucleus
Aspect: cellular component
Evidence codes: IEA electronic annotation; ISS sequence or structural similarity

Genes annotated directly (1):
- NBN (nibrin): located in, IEA; ISS

Genes annotated directly: located in, IEA (7):
ATXN1, NUP153, NUP98, RAD18, SLF1, STUB1, TPR
